# 9-cis-epoxycarotenoid dioxygenase activity

Organism: Arabidopsis thaliana
Source: Gene Ontology annotations
Aspect: molecular function
Evidence codes: IBA biological aspect of ancestor; IDA direct assay; IEA electronic annotation; ISS sequence or structural similarity; TAS traceable author statement

Catalysis of the reactions: a 9-cis-epoxycarotenoid + O2 = 2-cis,4-trans-xanthoxin + a 12'-apo-carotenal; 9-cis-violaxanthin + O2 = 2-cis,4-trans-xanthoxin + (3S,5R,6S)-5,6-epoxy-3-hydroxy-5,6-dihydro-12'-apo-beta-caroten-12'-al; and 9'-cis-neoxanthin + O2 = 2-cis,4-trans-xanthoxin + (3S,5R,6R)-5,6-dihydroxy-6,7-didehydro-5,6-dihydro-12'-apo-beta-caroten-12'-al.

Genes annotated directly (7):
- NCED6 (nine-cis-epoxycarotenoid dioxygenase 6): enables, IDA PMID:11532178; TAS PMID:12834401; IEA
- CCD1 (carotenoid cleavage dioxygenase 1): enables, IDA PMID:11316814
- NCED3 (nine-cis-epoxycarotenoid dioxygenase 3): enables, IDA PMID:11532178; IEA; ISS PMID:12834401
- NCED9 (nine-cis-epoxycarotenoid dioxygenase 9): enables, IDA PMID:11532178; TAS PMID:12834401; IEA
- NCED5 (nine-cis-epoxycarotenoid dioxygenase 5): enables, TAS PMID:12834401; IEA
- CCD7 (carotenoid cleavage dioxygenase 7): enables, IDA PMID:15268852; IBA
- NCED2 (nine-cis-epoxycarotenoid dioxygenase 2): enables, IDA PMID:11532178; IEA; ISS PMID:12834401

Identifier: GO:0045549
Parent terms: is a carotenoid dioxygenase activity
